# genitalia morphogenesis

Organism: Homo sapiens
Source: Gene Ontology annotations
Aspect: biological process
Evidence codes: IEA electronic annotation; IGI genetic interaction

The process in which the anatomical structures of genitalia are generated and organized. The genitalia are the organs of reproduction or generation, external and internal.

Genes annotated directly (4):
- NEUROG1 (neurogenin 1): involved in, IGI with TIFAB, DCANP1 PMID:23419067
- NPR2 (natriuretic peptide receptor 2): involved in, IEA
- TIFAB (TIFA inhibitor): involved in, IGI with DCANP1, NEUROG1 PMID:23419067
- DCANP1 (dendritic cell associated nuclear protein 1): involved in, IGI with TIFAB, NEUROG1 PMID:23419067

Further genes annotated to more specific terms (2):
- NIPBL (NIPBL cohesin loading factor)
- RBP4 (retinol binding protein 4)

Identifier: GO:0035112
Parent terms: is a developmental process involved in reproduction; is a animal organ morphogenesis; part of genitalia development
Child terms with annotated genes: external genitalia morphogenesis (1); female genitalia morphogenesis (1)
